negative regulation of lipoprotein metabolic process
Rattus norvegicus, Gene Ontology annotations

Any process that stops, prevents, or reduces the frequency, rate or extent of the chemical reactions and pathways involving lipoproteins, any conjugated, water-soluble protein in which the nonprotein group consists of a lipid or lipids.

Identifier: GO:0050748
Synonyms: down regulation of lipoprotein metabolic process; down-regulation of lipoprotein metabolic process; downregulation of lipoprotein metabolic process; negative regulation of lipoprotein metabolism
Parent terms: is a regulation of lipoprotein metabolic process; is a negative regulation of protein metabolic process
Regulates: negatively regulates lipoprotein metabolic process
Child terms with annotated genes: negative regulation of lipoprotein oxidation (1)
Aspect: biological process
Evidence codes: IEA electronic annotation; ISO sequence orthology

Genes annotated directly (2):
- Itgav (integrin subunit alpha V): involved in, IEA; ISO
- Itgb3 (integrin subunit beta 3): involved in, IEA; ISO

Further genes annotated to more specific terms (1):
Apod
